# MutSbeta complex

Organism: Homo sapiens
Source: Enrichr library Jensen COMPARTMENTS
Set type: proteins located in a subcellular compartment
Resource: http://compartments.jensenlab.org/

Genes (42):
ATRIP, BCAS2, CDC5L, CHEK2, DHFR, ERCC1, ERCC4, EXO1, FANCF, FEN1, FMR1, FXN, H2AX, HDAC10, HDAC6, KAT7, MLH1, MSH2, MSH3, MSH6, PHEX, PLRG1, PMS1, PMS2, POLB,
PRPF19, PTCRA, RAD23B, RNASEH1, RNASEH2A, SENP6, SLX1A, SLX1B, SLX4, SLX4IP, SMOX, TDP1, TERF2, TERF2IP, TP53BP1, WRN, XPA
